positive regulation of mononuclear cell proliferation
Mus musculus, miEAA, miRPathDB GO Biological process mature

microRNAs (7):
- mmu-miR-148a-3p
- mmu-miR-148b-3p
- mmu-miR-152-3p
- mmu-miR-1960
- mmu-miR-3078-5p
- mmu-miR-378a-3p
- mmu-miR-509-5p
